# Vesicular Stomatitis

Organism: Homo sapiens
Source: Enrichr library DisGeNET
Set type: genes associated with a disease
Resource: https://www.disgenet.org

Genes (132):
VCP, MIR136, RAB7B, IFI35, RAB5A, VTN, IPO7, CSF3, CTAG1A, CENPW, CTAG1B, IFNL3, ARL6IP1, BECN1, SNX5, EIF2AK4, IFNA1, BCL2, IL15, APOBEC3G, EIF4E, FCGR3B, ERVK-32, MIR223, NFE2L2,
ROBO3, CRIP1, TNFRSF25, ADA, ITIH4, EIF4G2, WDR1, ERVK-6, CDC42, CFDP1, ARF6, FOLR1, ERVK-20, REG1A, RAX, CXCR4, IFNK, TLR3, BCL2L1, ATL1, ERBB2, RNF41, MYOM2, IFT54, LGR4,
PLSCR1, TRAM1, VPS4B, PTPA, ATP1A1, CD69, PSMD2, IFITM3, ERVK-18, APOE, IFNAR2, STAT2, IL2RA, IKBKE, GEMIN4, PARP1, DNAI1, HLA-C, IFNA13, IFNG, FCGR3A, ENPEP, SEMA6A, STAT1, PDCD6IP,
TMEM132D, TSPAN9, BCL10, BAX, COL7A1, DPT, EIF2AK2, IFNB1, GPT, VPS4A, BIRC3, MAVS, ERVW-1, EIF4G1, OCA2, TBK1, TGOLN2, PPIA, EHMT2, PLAAT4, CD46, DAB2IP, PSAP, GABPA, RAF1,
MAGI2, ISG20, IL6, MICA, P2RY6, IFNA2, CRIP2, KCNIP1, TNF, SLC5A5, CCR5, ZBED1, SMOC1, CD34, SLAMF1, ILF3, UNG, RIGI, EIF3I, CD274, IRF3, SARS1, RAB7A, MARCHF8, ACTRT1,
IRF7, ATG5, ISG15, PTPN22, PMAIP1, SAMHD1, PROM1
